Organism: Xenopus tropicalis
Source: Gene Ontology annotations
Aspect: biological process
Evidence codes: IBA biological aspect of ancestor

Genes annotated directly (1):
- gja1 (gap junction protein alpha 1): involved in, IBA

Further genes annotated to more specific terms (1):
gja5

GO term: cell communication by electrical coupling
The process that mediates signaling interactions between one cell and another cell by transfer of current between their adjacent cytoplasms via intercellular protein channels.
Identifier: GO:0010644
Parent terms: is a cell communication
Child terms with annotated genes: cell communication by electrical coupling involved in cardiac conduction (1)
